Organism: Homo sapiens
Source: DSigDB
Evidence: kinase inhibitor profiling, RBC panel

Targets (2):
- PLK1 (polo like kinase 1): 2.36% of control activity at 0.5uM
- PLK3 (polo like kinase 3): 14.41% of control activity at 0.5uM

Compound: Wortmannin
